Organism: Homo sapiens
Source: miEAA, GO Annotations indirect mature

microRNAs (167):
hsa-miR-6884-3p, hsa-miR-199a-5p, hsa-miR-3919, hsa-miR-548aq-3p, hsa-miR-29b-3p, hsa-miR-656-3p, hsa-miR-34a-5p, hsa-miR-6826-3p, hsa-miR-3613-3p, hsa-let-7g-5p, hsa-miR-4776-3p, hsa-miR-335-5p, hsa-let-7c-5p, hsa-miR-6516-3p, hsa-miR-610, hsa-miR-548h-3p, hsa-miR-3144-3p, hsa-miR-548j-3p, hsa-miR-548x-3p, hsa-miR-548aj-3p, hsa-miR-619-3p, hsa-miR-4650-5p, hsa-miR-4753-3p, hsa-miR-378f, hsa-miR-378d,
hsa-let-7f-5p, hsa-miR-6508-5p, hsa-miR-137-3p, hsa-miR-422a, hsa-miR-142-5p, hsa-miR-3171, hsa-miR-5582-3p, hsa-miR-136-5p, hsa-miR-3190-3p, hsa-miR-378b, hsa-miR-10a-5p, hsa-miR-130b-5p, hsa-miR-1292-3p, hsa-miR-6831-5p, hsa-miR-98-5p, hsa-miR-548ah-5p, hsa-miR-6124, hsa-miR-664a-3p, hsa-miR-4465, hsa-miR-3661, hsa-miR-6848-5p, hsa-miR-4500, hsa-miR-26b-5p, hsa-miR-651-3p, hsa-miR-19a-3p,
hsa-miR-204-5p, hsa-miR-26a-5p, hsa-miR-548as-3p, hsa-miR-7977, hsa-miR-548bb-3p, hsa-miR-6794-5p, hsa-miR-875-5p, hsa-miR-23a-5p, hsa-miR-548m, hsa-let-7b-5p, hsa-miR-525-5p, hsa-miR-1252-5p, hsa-let-7i-5p, hsa-miR-378c, hsa-miR-4716-3p, hsa-miR-1972, hsa-miR-548am-3p, hsa-miR-148a-3p, hsa-miR-3690, hsa-miR-192-3p, hsa-miR-542-3p, hsa-miR-3926, hsa-miR-6809-3p, hsa-miR-4489, hsa-miR-519e-5p,
hsa-miR-4799-5p, hsa-miR-145-5p, hsa-miR-3692-3p, hsa-miR-378a-3p, hsa-miR-5189-3p, hsa-miR-5590-3p, hsa-miR-5009-5p, hsa-miR-190a-3p, hsa-miR-200a-3p, hsa-miR-1297, hsa-miR-4752, hsa-miR-510-3p, hsa-miR-124-3p, hsa-miR-627-3p, hsa-miR-23b-5p, hsa-miR-548ah-3p, hsa-miR-548az-5p, hsa-miR-4278, hsa-miR-376c-3p, hsa-miR-5011-5p, hsa-miR-5000-5p, hsa-miR-1238-3p, hsa-miR-193a-3p, hsa-miR-3912-5p, hsa-miR-141-3p,
hsa-miR-520a-5p, hsa-let-7e-5p, hsa-miR-3927-3p, hsa-miR-4645-3p, hsa-miR-340-5p, hsa-miR-378i, hsa-miR-1277-5p, hsa-miR-146a-5p, hsa-miR-1237-3p, hsa-miR-548c-3p, hsa-miR-3148, hsa-miR-3679-3p, hsa-miR-1248, hsa-miR-670-3p, hsa-miR-3529-5p, hsa-miR-106a-5p, hsa-miR-548ae-3p, hsa-miR-488-5p, hsa-miR-6844, hsa-miR-4446-5p, hsa-miR-1-3p, hsa-miR-548z, hsa-let-7a-5p, hsa-miR-6732-5p, hsa-miR-202-3p,
hsa-miR-508-5p, hsa-let-7d-5p, hsa-miR-3609, hsa-miR-1304-5p, hsa-miR-375-3p, hsa-miR-503-3p, hsa-miR-378h, hsa-miR-8067, hsa-miR-515-5p, hsa-miR-6846-5p, hsa-miR-410-3p, hsa-miR-548ac, hsa-miR-198, hsa-miR-548t-5p, hsa-miR-664b-5p, hsa-miR-378e, hsa-miR-6813-3p, hsa-miR-21-5p, hsa-miR-6853-3p, hsa-miR-194-5p, hsa-miR-34b-3p, hsa-miR-942-5p, hsa-miR-132-3p, hsa-miR-4760-3p, hsa-miR-6805-5p,
hsa-miR-631, hsa-miR-6832-3p, hsa-miR-8058, hsa-miR-16-5p, hsa-miR-4458, hsa-miR-548d-3p, hsa-miR-30c-5p, hsa-miR-3938, hsa-miR-379-5p, hsa-miR-532-5p, hsa-miR-3925-5p, hsa-miR-153-5p, hsa-miR-3200-3p, hsa-miR-92a-3p, hsa-miR-6833-5p, hsa-miR-5697, hsa-miR-211-5p

microRNA set: regulation of complement-dependent cytotoxicity (GO:1903659)
